Organism: Homo sapiens
Source: ChEA3 tissue library, liver
Content: genes co-expressed with the factor in samples of this tissue

Co-expressed genes (300):
PPP4R3B, PGGT1B, CUL5, ZNF24, BNIP2, CDC40, API5, DNAJB14, AASDHPPT, C21orf91, POLK, HYCC2, ALG10B, MORC3, TBC1D23, MIER1, FOXN2, ZNF148, GTF2A1, KLHL8, LRRC40, PPM1A, LYSMD3, LMBRD2, CGGBP1,
CTDSPL2, UBE3A, PRKAA1, SCYL2, SLC25A46, PJA2, FBXL3, POT1, AP5M1, CEP120, KRIT1, DPY19L4, TBCEL, MAP3K2, ATF2, RRN3, NAB1, LIN7C, IPO8, ZNF654, EXOC5, ATOSA, QKI, MKLN1, ZNF770,
PEX1, ATE1, TPP2, MOSMO, DPYD, TRAPPC8, EPS15, TMX3, ZRANB2, SMC5, HBP1, CSNK1G3, ERAP1, LIN54, PTEN, ZBTB44, MFAP3L, BIRC2, MARCHF7, LARP4, HCFC2, BLTP3B, MBTD1, MFAP3, WASHC4,
DENND6A, PIGK, STX17, RAB21, CNOT6L, CREBRF, ZDHHC20, ERBIN, PIK3C3, ZNF470, USP38, SLC2A13, SNRK, ZMYND11, PPP3R1, UBR3, VCPIP1, CYLD, MBLAC2, RNF138, FAM149B1, ITCH, FBXL4, STXBP3, KIAA1143,
FHIP2A, CEPT1, RBM27, PLSCR4, LTN1, USP47, CREBL2, GNB4, RNF14, BACH1, CMPK1, SLC35A3, CMTR2, DNAJC27, TLR4, SPCS3, FCHO2, MEF2A, TAB2, CREB1, RAB11FIP2, ZNF22, RMND5A, TMED7, NSUN3,
TBC1D15, METTL15, NDUFS1, SHOC2, MON2, RP11-835E18.4, DCUN1D1, STRN, SLC30A1, CDC14B, TMEM161B, KLHL15, SLC25A40, IKZF5, NNT, ZNF420, ZBTB1, ZBTB33, SCAF11, NAPEPLD, CSNK1A1, NAA30, P2RY1, XRN1, GNPNAT1,
MANEA, KLF12, CCDC82, DCUN1D4, ZNF721, WDR89, TMOD3, POLR2M, PI4K2B, YTHDC2, IMPA1, ETNK1, ERI2, ZRANB1, C9orf72, RANBP6, DDX6, MTMR6, MAN1A2, PCGF5, PPP4R2, ROCK1, TRMT1L, TOMM70, KRR1,
DBT, TRPM7, RAP2C, SLC35A5, OXR1, ZFP1, SP3, PKN2, CHUK, MOB1A, FRMD4B, SIKE1, AFTPH, SLC71A1, ARK2N, ZBTB11, CAB39, UBE2W, PIGN, SUZ12, MTRF1L, KLHL24, FYTTD1, CCDC39, OPA1,
RP11-632K20.7, PTAR1, EVI5, FAM76B, CCSAP, PUS7L, IPMK, ZMYM4, PDLIM5, BZW1, CMTM6, ZNF141, WDR7, MAP3K5, MPDZ, MINDY3, LCORL, VWA8, FGFR1OP2, RBL2, DPP8, CEP57, ADAMTS5, CPED1, ERCC6L2,
RABEP1, ZBTB6, FEM1B, TMF1, G2E3, UHMK1, RICTOR, SRBD1, MTREX, DTWD1, ZFYVE16, STAU2, RMP64, ZYG11B, PANK3, SMAD4, RBMXL1, TTC33, CDC14A, ZDHHC17, ICE2, ZNF12, BCAP29, CARF, PABIR1,
DIS3, C5orf24, PIK3R4, FOXN3, SMARCA2, CERT1, RMDN2, ZFY, ZNF569, SIRT1, KLHL28, USP33, ZNF254, KATNAL1, RANBP3L, SHLD2, FERMT2, MTERF1, TASOR, STK4, FNIP2, LCOR, SENP6, ALG10, NR1D2,
OSBPL8, SEPTIN10, LMAN1, CAPN7, CCNT2, DHX29, BMP10, SLAIN2, PYROXD1, MAPK8, RAD17, DCLRE1A, TOPORS, TENT2, CLINT1, ZNF790, LIG4, SECISBP2L, ATP6V1A, TRIQK, CYP2U1, TMEM184C, ZC3H6, SYNJ2BP, SOCS6

Transcription factor: GABPA (GA binding protein transcription factor subunit alpha)
